Organism: Bos taurus
Source: Gene Ontology annotations
Aspect: molecular function
Evidence codes: IBA biological aspect of ancestor; IEA electronic annotation

Genes annotated directly (2):
- FTSJ3 (FtsJ RNA 2'-O-methyltransferase 3): enables, IBA
- MRM2 (mitochondrial rRNA methyltransferase 2): enables, IEA

GO term: rRNA (uridine-2'-O-ribose)-methyltransferase activity
Catalysis of the reaction: a uridine in rRNA + S-adenosyl-L-methionine = a 2'-O-methyluridine in rRNA + S-adenosyl-L-homocysteine + H+.
Identifier: GO:0008650
Synonyms: rRNA (uridine-2'-O-)-methyltransferase activity
Parent terms: is a rRNA (uridine) methyltransferase activity; is a RNA 2'-O-methyltransferase activity
